Organism: Homo sapiens
Source: Enrichr library GWAS Catalog 2025
Set type: genes mapped to variants associated with a trait
Resource: https://www.ebi.ac.uk/gwas

Genes (100):
- PLTP (phospholipid transfer protein)
- OR4C6 (olfactory receptor family 4 subfamily C member 6)
- MPP3 (MAGUK p55 scaffold protein 3)
- STARD3 (StAR related lipid transfer domain containing 3)
- HNF4A (hepatocyte nuclear factor 4 alpha)
- SNTB1 (syntrophin beta 1)
- SEMA3C (semaphorin 3C)
- MC4R (melanocortin 4 receptor)
- R3HDM2 (R3H domain containing 2)
- ZFP41 (ZFP41 zinc finger protein)
- MYOF (myoferlin)
- GPAM (glycerol-3-phosphate acyltransferase, mitochondrial)
- AFF1 (ALF transcription elongation factor 1)
- MSL2 (MSL complex subunit 2)
- DR1 (down-regulator of transcription 1)
- GPIHBP1 (glycosylphosphatidylinositol anchored high density lipoprotein binding protein 1)
- ETV5 (ETS variant transcription factor 5)
- SPATS2 (spermatogenesis associated serine rich 2)
- DAGLB (diacylglycerol lipase beta)
- TP53BP1 (tumor protein p53 binding protein 1)
- AQP9 (aquaporin 9)
- LPL (lipoprotein lipase)
- PCIF1 (phosphorylated CTD interacting factor 1)
- LILRA3 (leukocyte immunoglobulin like receptor A3)
- DPEP3 (dipeptidase 3)
- KPNB1 (karyopherin subunit beta 1)
- ZNF648 (zinc finger protein 648)
- LEKR1 (leucine, glutamate and lysine rich 1)
- CDH16 (cadherin 16)
- TRIB1 (tribbles pseudokinase 1)
- OR5D13 (olfactory receptor family 5 subfamily D member 13)
- CAPN3 (calpain 3)
- FOLH1 (folate hydrolase 1)
- UBE3B (ubiquitin protein ligase E3B)
- BCL3 (BCL3 transcription coactivator)
- ILRUN (inflammation and lipid regulator with UBA-like and NBR1-like domains)
- TPM1 (tropomyosin 1)
- DPEP2 (dipeptidase 2)
- SH2B3 (SH2B adaptor protein 3)
- MAFF (MAF bZIP transcription factor F)
- PGS1 (phosphatidylglycerophosphate synthase 1)
- CD36 (CD36 molecule (CD36 blood group))
- PTTG1IP (PTTG1 interacting protein)
- INSR (insulin receptor)
- TMEM175 (transmembrane protein 175)
- CELSR2 (cadherin EGF LAG seven-pass G-type receptor 2)
- ANGPTL4 (angiopoietin like 4)
- SCARB1 (scavenger receptor class B member 1)
- UBC (ubiquitin C)
- MARCHF8 (membrane associated ring-CH-type finger 8)
- GALNT2 (polypeptide N-acetylgalactosaminyltransferase 2)
- TRIM2 (tripartite motif containing 2)
- PABPC4 (poly(A) binding protein cytoplasmic 4)
- CETP (cholesteryl ester transfer protein)
- LIPG (lipase G, endothelial type)
- RSPO3 (R-spondin 3)
- MTARC1 (mitochondrial amidoxime reducing component 1)
- PCCB (propionyl-CoA carboxylase subunit beta)
- VEGFA (vascular endothelial growth factor A)
- PDE3A (phosphodiesterase 3A)
- CEACAM16 (CEA cell adhesion molecule 16, tectorial membrane component)
- MLXIPL (MLX interacting protein like)
- SBNO1 (strawberry notch homolog 1)
- TRPS1 (transcriptional repressor GATA binding 1)
- FADS2 (fatty acid desaturase 2)
- TECTB (tectorin beta)
- RBM5 (RNA binding motif protein 5)
- CFAP97D1 (CFAP97 domain containing 1)
- HAS2 (hyaluronan synthase 2)
- CYP26A1 (cytochrome P450 family 26 subfamily A member 1)
- LACTB (lactamase beta)
- GRB14 (growth factor receptor bound protein 14)
- H4C1 (H4 clustered histone 1)
- INHBC (inhibin subunit beta C)
- MYBPC3 (myosin binding protein C3)
- FPR3 (formyl peptide receptor 3)
- PEPD (peptidase D)
- CMIP (c-Maf inducing protein)
- TTC39B (tetratricopeptide repeat domain 39B)
- CPS1 (carbamoyl-phosphate synthase 1)
- KLF14 (KLF transcription factor 14)
- OR4A5 (olfactory receptor family 4 subfamily A member 5)
- SLC39A8 (solute carrier family 39 member 8)
- ACAA2 (acetyl-CoA acyltransferase 2)
- DNAJC22 (DnaJ heat shock protein family (Hsp40) member C22)
- ARID1A (AT-rich interaction domain 1A)
- DOCK7 (dedicator of cytokinesis 7)
- BUD13 (BUD13 spliceosome associated protein)
- COBLL1 (cordon-bleu WH2 repeat protein like 1)
- LIPC (lipase C, hepatic type)
- SNX13 (sorting nexin 13)
- H3C1 (H3 clustered histone 1)
- PMAIP1 (phorbol-12-myristate-13-acetate-induced protein 1)
- UBE2L3 (ubiquitin conjugating enzyme E2 L3)
- HEYL (hes related family bHLH transcription factor with YRPW motif like)
- CTDSPL2 (CTD small phosphatase like 2)
- HERPUD1 (homocysteine inducible ER protein with ubiquitin like domain 1)
- FTO (FTO alpha-ketoglutarate dependent dioxygenase)
- ABCA1 (ATP binding cassette subfamily A member 1)
- ZBTB42 (zinc finger and BTB domain containing 42)

Gene list: HDL LEVELS IN CURRENT DRINKERS
